Organism: Homo sapiens
Source: Rat Genome Database disease ontology annotations
Evidence codes: IAGP association of genotype and phenotype

Genes annotated directly (1):
- POLG (DNA polymerase gamma, catalytic subunit): IAGP from ClinVar PMID:12210792; IAGP from ClinVar PMID:15477547

Further genes annotated to more specific terms (2):
- MAGEL2 (MAGE family member L2)
- AVP (arginine vasopressin)

Disease: central diabetes insipidus
A diabetes insipidus that is characterized by polyuria and polydipsia due to a deficiency in vasopressin synthesis.
Identifier: DOID:0081055
Parent terms: is a diabetes insipidus
Child terms with annotated genes: neurohypophyseal diabetes insipidus (2)
